Disease: Charcot-Marie-Tooth disease axonal type 2C
Species: Drosophila melanogaster
Database: Alliance of Genome Resources disease annotations
Description: A Charcot-Marie-Tooth disease type 2 that has material basis in heterozygous mutation in the TRPV4 gene on chromosome 12q24.
Identifier: DOID:0110182
Synonyms: autosomal cominant axonal Charcot-Marie-Tooth disease type 2C; autosomal dominant axonal Charcot-Marie-Tooth disease, type 2C; autosomal dominant Charcot-Marie-Tooth disease type 2C; Charcot-Marie-Tooth disease type 2C; Charcot-Marie-Tooth neuropathy, type 2C; CMT2C
Parent terms: is a Charcot-Marie-Tooth disease type 2; is a autosomal dominant disease
Evidence codes: IEA electronic annotation

Associated genes (3):
- Gdap1 (Gdap1): implicated via orthology, IEA based on GDAP1 (Hsa)
- iav (inactive): implicated via orthology, IEA based on TRPV4 (Hsa)
- nan (nanchung): implicated via orthology, IEA based on TRPV4 (Hsa)
